Set: PMC3515772-11481 2012 9409 MOESM1 ESM.xls-HAND Vs MS-Up-regulated Genes In HAND And MS
Species: Homo sapiens
Database: Enrichr library Rummagene signatures
Study: PMC3515772
Set type: gene sets mined from supplementary tables of open-access papers
Resource: https://rummagene.com/

Labelled up (175):
ANO6, VPS13C, HOXD3, SERF1A, PPIB, PRDX1, MLLT10, C4A, CAMK2D, CNTNAP4, CHD9, ABCA1, CERS6, CAMK2A, TXNDC12, FRG1, C8orf44-SGK3, IRF2, ZFP36, GLOD4, TNC, PAPOLA, ITGB5, CTBP2, POLDIP3,
NCAM1, SUGT1, B2M, ANXA2, MICB, CHKA, ENAH, CD24, ZNF367, GPI, ATP6AP1, CASP1, PAG1, TAP2, SERF1B, C4B, HLA-DQA1, PGGT1B, ST8SIA4, BCL6, GBE1, GPX1, ARPC1B, ASCC3, MICA,
PSMB2, CSF2RB, MAGOH, GAPDH, ANO4, ARPC1A, ANGPT1, PLEKHG4, MBP, NPTX2, OAZ1, ARFIP1, PSME2, RER1, RPLP0, GBP3, CKLF, ARPC3, TMTC2, KAT7, EIF6, FNDC3B, CCNK, UBE2I, SHPRH,
NADK, ITGB2, SH3GLB1, FCER1G, GBP1, RPLP0P6, SLC25A30, S100A6, CALR, PDE1A, YBX3, FAM91A1, CD47, PMP22, ACTR2, FCGR2B, TF, DTX3L, TGFB2, SEMA4C, SUMF1, GON4L, ANXA8, KLHL32, PSMB6,
HLA-DQA2, PRUNE2, AHR, TCAIM, ANXA2P2, PAK1, SLC7A2, ITPKB, FOS, LPAR6, ACTA2, IL10RB, FCGR2C, TSPAN5, TNFSF13B, ARPC4, CHM, C1QB, SEC61B, FAABTP, ANXA8L1, RNASE1, GSTP1, MANF, CAMK2G,
MEST, VIM, YY1AP1, LRRFIP1, CLIC1, ASXL2, GBP2, RELA, CEBPB, ATF4, MAT2A, SGK3, KLF6, SMCHD1, LARP4, ISG15, SPTSSA, RP2, ARSB, GNS, CTNNA1, DDR1, TGFBR1, ANKRD10, ETV5,
UTP25, ERBB3, OTUD1, ZZZ3, SLC7A5, LSM7, CD14, SRSF3, ZNF830, SOCS3, ADM, DDR2, TUBA1C, ITGAX, C4B_2, ELMO1, CD44, PTGS1, STAT3, BTF3L4, FCGR2A, SLC9A9, GLRB, WDFY1, BACE2
